# autoimmune disease of the nervous system

Organism: Caenorhabditis elegans
Source: Alliance of Genome Resources disease annotations
Evidence codes: IEA electronic annotation

An autoimmune disease affecting the nervous system.

Associated genes (3):
- nex-2 (Annexin): implicated via orthology, IEA based on ANXA5 (Hsa)
- aldo-2 (Fructose-bisphosphate aldolase 2): implicated via orthology, IEA based on ALDOC (Hsa)
- aldo-1 (Fructose-bisphosphate aldolase 1): implicated via orthology, IEA based on ALDOC (Hsa)

Further genes annotated to more specific terms (135):
cav-1, ace-1, drh-1, gst-10, maoc-1, cri-2, lev-8, cpr-4, C32B5.7, smf-2, phac-1, unc-116, chil-13, rnh-2, cah-3, scav-5, cah-6, lgc-36, gas-1, trak-1, cah-5, polg-1, chil-17, unc-2, paf-2,
scav-6, ace-4, chil-8, ace-3, sex-1, unc-104, F35A5.1, wrt-6, hsp-90, chil-2, chil-23, chil-11, pbs-1, Y45G12C.3, wrt-7, nhr-48, clr-1, F32H5.1, C48E7.6, ctl-3, srp-7, C46H11.3, hlh-1, cpi-1, cht-1,
hda-3, smf-1, hda-1, hsp-1, lrch-1, pat-3, anmt-1, lin-12, zmp-5, nmgp-1, dhs-28, scav-1, cha-1, cpl-1, F56A4.4, rpy-1, lgc-37, cpr-3, scav-4, cpr-8, scav-3, daf-12, gst-1, mgl-3, chil-15,
pdr-1, cav-2, cpr-2, arx-7, sox-2, adt-1, F56A4.3, nonu-1, wrt-4, fshr-1, unc-38, ptpn-22, zmp-3, cest-2.3, K03B8.6, chil-18, haf-7, cpr-5, unc-63, gst-25, haf-8, gst-41, ace-2, wrt-8, W07B8.4,
cpr-9, tra-1, sta-1, F21D5.6, anmt-2, drag-1, gar-3, ctl-1, srp-8, cpr-1, scav-2, cpi-2, unc-25, gst-23, C49H3.4, cpr-6, klc-1, chil-24, srp-2, klc-2, smf-3, adr-2, pgrn-1, wrt-1, acr-8,
srp-6, nduf-2.2, W02F12.4, K08B4.7, ctl-2, gop-1, ced-9, sahd-1, rho-1, paf-1

Identifier: DOID:438
Synonyms: autoimmune disorders of the nervous system; autoimmune nervous system diseases; autoimmune nervous system disorder; nervous system autoimmune disorders; Nervous System Immune Diseases; nervous system immune disorders
Parent terms: is a autoimmune disease; is a nervous system disease
Child terms with annotated genes: Aicardi-Goutieres syndrome (7); autoimmune disease of central nervous system (103); autoimmune disease of eyes, ear, nose and throat (12); autoimmune disease of peripheral nervous system (42); Vogt-Koyanagi-Harada disease (2); Stiff-Person syndrome (4); polyradiculoneuropathy (14); central nervous system vasculitis (13)
